membraneless organelle assembly
Sus scrofa, Gene Ontology annotations

The aggregation, arrangement and bonding together of a set of components to form a non-membrane-bounded organelle.

Identifier: GO:0140694
Synonyms: non-membrane-bounded organelle assembly; non-membrane-bounded organelle formation; non-membrane-enclosed organelle assembly; non-membrane-enclosed organelle formation
Parent terms: is a organelle assembly
Child terms with annotated genes: myofibril assembly (42); P-body assembly (7); cytoplasmic stress granule assembly (17); ribosome assembly (52); spindle assembly (71); kinetochore assembly (26); centriole assembly (31); lipid droplet formation (13); terminal web assembly (2)
Aspect: biological process
Evidence codes: IEA electronic annotation; ISS sequence or structural similarity

Genes annotated directly (1):
- WNK1 (WNK lysine deficient protein kinase 1): involved in, IEA; ISS

Genes annotated directly: involved in, IEA (9):
- ALKBH5 (alkB homolog 5, RNA demethylase)
- PSPC1 (paraspeckle component 1)
- CAPRIN1 (cell cycle associated protein 1)
- FXR1 (FMR1 autosomal homolog 1)
- WNK3 (WNK lysine deficient protein kinase 3)
- SQSTM1 (sequestosome 1)
- FMR1 (Fragile X messenger ribonucleoprotein 1)
- JMJD6 (jumonji domain containing 6, arginine demethylase and lysine hydroxylase)
- FUS (FUS RNA binding protein)

Further genes annotated to more specific terms (256):
A0A287B5T7, A0A287BKF7, A0A4X1U928, A0A5G2QJQ4, A0A8W4F8G1, A0A8W4FKF4, A0A8W4FLW0, A0A8W4FM65, ABRAXAS1, ABRAXAS2, ABT1, ACTA1, ADIG, ANG, ARHGEF10, ATXN2, ATXN2L, AUP1, AURKB, AURKC, BCCIP, BOP1, BRIX1, BSCL2, C2CD3,
CAPN3, CASQ1, CASQ2, CCDC57, CCDC61, CCDC66, CCDC69, CCP110, CDC20B, CDK2, CDK5RAP2, CDS1, CDS2, CENPA, CENPC, CENPE, CENPH, CENPI, CENPK, CENPN, CENPO, CENPP, CENPT, CENPW, CENPX,
CEP135, CEP152, CEP192, CEP295, CEP44, CEP63, CEP72, CEP85, CETN1, CETN2, CETN4, CFLAR, CHEK2, CLASP1, CNTROB, CPAP, CSDE1, CSNK1D, CSRP1, CSRP2, CSRP3, DAB2IP, DCAF13, DDX28, DDX3X,
DEUP1, DHX30, DHX37, DLGAP5, DYNC1H1, EDC3, EFL1, EIF2S1, EIF4ENIF1, EIF5B, EIF6, ERAL1, EZR, F2Z5K9, FASTKD2, FITM1, FITM2, FLII, FLNC, FRMD4B, G3BP1, G3BP2, GOLGA2, GTF2B, GTPBP10,
H3-3A, HAUS1, HAUS2, HAUS4, HAUS5, HAUS6, HAUS7, HAUS8, HDAC3, HECA, HJURP, INCENP, INO80, KASH5, KIF11, KIF23, KIF3B, KIF4A, KIFC1, KLHL41, KPNB1, KRT19, KRT8, LMOD1, LMOD2,
LOC100626988, LSM4, LZTS2, MALSU1, MAP10, MAP9, MAPRE1, MAPRE2, MAPRE3, MASTL, MCIDAS, MDN1, METTL15, METTL17, MIS12, MIS18A, MISP, MOSPD2, MPV17L2, MRM2, MRM3, MRPS2, MRTO4, MTG1, MTG2,
MYBPC1, MYBPC2, MYBPC3, MYBPH, MYL9, MYLK3, MYOM1, MYOM2, MYOM3, MYOZ1, MYOZ3, MYPN, MZT1, NCOR1, NDC80, NDUFAB1, NEB, NEBL, NEK2, NEURL2, NGRN, NIP7, NOP2, NOP53, NRAP,
NSUN2, NSUN4, NUMA1, NUP62, OGFOD1, OIP5, PASK, PDGFRA, PDGFRB, PGM5, PISD, PITPNM3, PLK4, POC1B, POC5, POGZ, PPP2R1A, PPP2R1B, PRC1, PRICKLE1, PRKDC, PROX1, PRRC2C, PWP2, RAB11A,
RAB40C, RACGAP1, RANGRF, RBM14, RC3H1, RCC1, RCC1L, RHOA, RPF2, RPL5, RPS14, RPS28, RPSA, RRP7A, RRS1, RTTN, SAC3D1, SASS6, SBDS, SIX4, SKA1, SKA2, SKA3, SMC1A, SMC3,
SMIM22, SPG11, SPICE1, STAG1, SUGT1, TFB1M, TIA1, TMOD1, TMOD2, TMOD4, TNNT1, TNNT2, TNRC6A, TPX2, TTLL13, TUBGCP3, TUBGCP5, TUBGCP6, TUFM, UHRF1, VIL1, WDR62, WDR90, WRAP73, XRCC5,
YTHDF1, YTHDF2, YTHDF3, ZFYVE1, ZNF207, ZNF574
